DENND4C (Homo sapiens): relations recorded in curated interaction databases

DENND4C interacts with AGAP1 (IntAct/BioGRID) [PMID 27173435]; AGPS (BioGRID) [PMID 34079125]; ANKRD34A (IntAct/BioGRID) [PMID 27173435]; ARF6 (BioGRID) [PMID 34079125]; ATG16L1 (BioGRID) [PMID 37689310]; CALM1 (BioGRID) [PMID 33961781, 35271311]; CALM2 (BioGRID) [PMID 33961781, 35271311]; CALM3 (BioGRID) [PMID 33961781, 35271311]; CAMSAP2 (IntAct/BioGRID) [PMID 27173435]; CAV1 (BioGRID) [PMID 34079125]; CBY1 (IntAct/BioGRID) [PMID 27173435]; CDC25B (IntAct/BioGRID) [PMID 27173435]; CDC25C (IntAct/BioGRID) [PMID 27173435]; CDH1 (BioGRID) [PMID 25468996]; CDK16 (IntAct/BioGRID) [PMID 27173435]; CDK8 (IntAct/BioGRID) [PMID 26496610]; CFTR (IntAct) [PMID 26618866]; CGN (IntAct/BioGRID) [PMID 27173435]; CNPY3 (BioGRID) [PMID 36966971]; CSNK1A1 (IntAct/BioGRID) [PMID 27173435]; DCLK1 (IntAct/BioGRID) [PMID 27173435]; DENND1A (IntAct/BioGRID) [PMID 27173435]; DENND4A (IntAct/BioGRID) [PMID 27173435]; DUSP16 (BioGRID) [PMID 33961781]; EBAG9 (BioGRID) [PMID 34079125].
DENND4C interacts with EIF4E2 (IntAct/BioGRID) [PMID 27173435]; FAM110A (IntAct/BioGRID) [PMID 27173435]; FAM110B (IntAct/BioGRID) [PMID 27173435]; FAM53C (IntAct/BioGRID) [PMID 27173435]; FBXW11 (BioGRID) [PMID 25332235, 25515538]; FGFR1 (IntAct/BioGRID) [PMID 35384245]; FGFR4 (IntAct/BioGRID) [PMID 35384245]; FIRRM (IntAct/BioGRID) [PMID 26496610]; GAB2 (IntAct/BioGRID) [PMID 27173435]; GBA1 (BioGRID) [PMID 34644545]; GBF1 (BioGRID) [PMID 31519766]; GIGYF1 (IntAct/BioGRID) [PMID 27173435]; GIGYF2 (IntAct/BioGRID) [PMID 27173435]; GJA1 (BioGRID) [PMID 34079125]; GOLGA1 (BioGRID) [PMID 34079125]; GSK3A (BioGRID) [PMID 36779422]; GSK3B (BioGRID) [PMID 36779422]; HDAC1 (BioGRID) [PMID 34709266]; HDAC2 (BioGRID) [PMID 30737378]; HDAC4 (IntAct/BioGRID) [PMID 27173435]; HSCB (IntAct/BioGRID) [PMID 28380382]; HSPA2 (BioGRID) [PMID 33961781]; HSPA8 (IntAct/BioGRID) [PMID 29568061]; INPP5E (IntAct/BioGRID) [PMID 27173435]; KCTD3 (IntAct/BioGRID) [PMID 27173435].
DENND4C interacts with KDM1A (BioGRID) [PMID 34709266]; KIF13B (IntAct/BioGRID) [PMID 27173435]; KIF1C (IntAct/BioGRID) [PMID 27173435]; KSR1 (IntAct/BioGRID) [PMID 27173435]; LAMP1 (IntAct/BioGRID) [PMID 29568061, 34079125]; LAMP2 (BioGRID) [PMID 34079125]; LAMP3 (BioGRID) [PMID 34079125]; LAMTOR1 (BioGRID) [PMID 34079125]; LIMA1 (IntAct/BioGRID) [PMID 27173435]; LPIN3 (IntAct/BioGRID) [PMID 27173435]; LRFN1 (IntAct/BioGRID) [PMID 27173435]; LYN (BioGRID) [PMID 34079125]; MAGI1 (IntAct/BioGRID) [PMID 27173435]; MAP3K21 (IntAct/BioGRID) [PMID 27173435]; MAPKAP1 (IntAct/BioGRID) [PMID 27173435]; MAST3 (IntAct/BioGRID) [PMID 27173435]; MED4 (IntAct/BioGRID) [PMID 25281560]; MELK (IntAct/BioGRID) [PMID 27173435]; NADK (IntAct/BioGRID) [PMID 27173435]; NAV1 (IntAct/BioGRID) [PMID 27173435]; NF1 (IntAct/BioGRID) [PMID 27173435]; NTRK3 (IntAct/BioGRID) [PMID 35384245]; OFD1 (IntAct/BioGRID) [PMID 26638075]; OSBPL6 (IntAct/BioGRID) [PMID 27173435]; PFN1 (BioGRID) [PMID 34079125].
DENND4C interacts with PHF21A (BioGRID) [PMID 34709266]; PHLDB2 (IntAct/BioGRID) [PMID 27173435]; PHLPP1 (BioGRID) [PMID 33397691]; PIPSL (BioGRID) [PMID 33961781]; PLEKHA4 (BioGRID) [PMID 31091453]; PLEKHA7 (IntAct/BioGRID) [PMID 27173435]; PPM1H (IntAct/BioGRID) [PMID 27173435]; PTPN13 (IntAct/BioGRID) [PMID 27173435]; PTPN14 (IntAct/BioGRID) [PMID 27173435]; RAB11A (BioGRID) [PMID 34079125, 37232246]; RAB2A (BioGRID) [PMID 34079125]; RAB35 (BioGRID) [PMID 34079125]; RAB4A (BioGRID) [PMID 34079125]; RAB5A (BioGRID) [PMID 34079125]; RAB7A (BioGRID) [PMID 34432599]; RAB9A (BioGRID) [PMID 34079125]; RAC1 (BioGRID) [PMID 31871319]; RALGPS2 (IntAct/BioGRID) [PMID 27173435]; RASAL2 (IntAct/BioGRID) [PMID 27173435]; RCOR1 (BioGRID) [PMID 34709266]; RHOD (BioGRID) [PMID 31871319]; RHOF (BioGRID) [PMID 31871319]; RPTOR (IntAct/BioGRID) [PMID 27173435]; RTKN (IntAct/BioGRID) [PMID 27173435]; RYBP (IntAct) [PMID 34316702].
DENND4C interacts with SAMD4B (BioGRID) [PMID 29395067]; SFN (IntAct/BioGRID) [PMID 36931259]; SH3PXD2A (IntAct/BioGRID) [PMID 27173435]; SH3RF3 (IntAct/BioGRID) [PMID 27173435]; SIPA1L1 (IntAct/BioGRID) [PMID 27173435]; SRGAP2 (IntAct/BioGRID) [PMID 27173435]; SRSF12 (IntAct/BioGRID) [PMID 27173435]; STARD13 (IntAct/BioGRID) [PMID 27173435]; STX6 (BioGRID) [PMID 34079125]; STX7 (BioGRID) [PMID 34079125]; SYDE1 (IntAct/BioGRID) [PMID 27173435]; TANC2 (IntAct/BioGRID) [PMID 27173435]; TESK2 (IntAct/BioGRID) [PMID 27173435]; TGM2 (BioGRID) [PMID 33961781]; TGOLN2 (IntAct/BioGRID) [PMID 29568061]; TIAM1 (IntAct/BioGRID) [PMID 27173435]; TRIM67 (BioGRID) [PMID 36215168]; USP21 (IntAct/BioGRID) [PMID 27173435]; VIRMA (BioGRID) [PMID 29507755]; VPS35 (BioGRID) [PMID 35271311]; WEE1 (IntAct/BioGRID) [PMID 27173435]; XPO1 (BioGRID) [PMID 26673895]; YWHAB (IntAct/BioGRID) [PMID 24255178, 28514442, 33961781, 35271311, 36931259]; YWHAE (IntAct/BioGRID) [PMID 31980649, 35271311, 36931259]; YWHAG (IntAct/BioGRID) [PMID 28514442, 33961781, 35271311, 36931259].
DENND4C interacts with YWHAH (IntAct/BioGRID) [PMID 28514442, 33961781, 35271311, 36931259]; YWHAQ (IntAct/BioGRID) [PMID 28514442, 33961781, 36931259]; YWHAZ (IntAct/BioGRID) [PMID 28514442, 33961781, 35271311, 36931259]; ZBTB21 (IntAct/BioGRID) [PMID 27173435]; ZNF638 (IntAct/BioGRID) [PMID 27173435]; ZRANB1 (BioGRID) [PMID 35944360].